# phosphotransferase activity, alcohol group as acceptor

Organism: Candida tropicalis MYA-3404
Source: Gene Ontology annotations
Aspect: molecular function
Evidence codes: IEA electronic annotation

Catalysis of the transfer of a phosphorus-containing group from one compound (donor) to an alcohol group (acceptor).

Genes annotated directly: enables, IEA (24):
- ADO1 (adenosine kinase)
- CTRG_00254 (putative phosphotransferase)
- CTRG_00387 (ribosylnicotinamide kinase)
- CTRG_02153 (uncharacterized protein)
- CTRG_02511 (bifunctional choline kinase/ethanolamine kinase)
- CTRG_02793 (PIKK family serine/threonine-protein kinase)
- CTRG_02827 (uncharacterized protein)
- CTRG_04279 (1-phosphatidylinositol 4-kinase)
- CTRG_04811 (putative uridine kinase)
- CTRG_06238 (phosphatidylinositol 4-kinase PIK1a)
- ERG12 (mevalonate kinase)
- GAL1 (galactokinase)
- GLK1 (glucokinase)
- GUT1 (glycerol kinase)
- HXK1 (hexokinase 1)
- HXK2 (hexokinase 2)
- MEC1 (protein kinase)
- PIKA (1-phosphatidylinositol 4-kinase)
- RBK1 (putative ribokinase)
- STT4 (1-phosphatidylinositol 4-kinase)
- TOR1 (phosphatidylinositol kinase-related protein kinase)
- URK1 (uridine kinase)
- VPS34 (phosphatidylinositol 3-kinase)
- XKS1 (xylulokinase)

Further genes annotated to more specific terms (141):
CDC15, CTRG_00022, MKC1, FUN31, IRE1, CTRG_01703, SCH9, RIM15, CAK1, HGC1, PRK1, RCK2, CTRG_02770, YCK2, CDC6, CTRG_02249, CTRG_05504, CDC5, CTRG_06121, RAD53, CDC28, KIC1, KSP1, CTRG_00651, SWE1,
POS5, DBF2, LCB4, HOG1, CMK2, IME2, PFK2, CTRG_02790, PFK26, CMK1, CTRG_04262, CTRG_04481, CTRG_02649, NPR1, CTRG_04272, ARO1, IPL1, SHA3, SSK2, CKA1, PKC1, KCS1, ATG1, CTRG_02406, PKH3,
CTRG_04535, CST20, RIM11, PRR2, CLA4, CTRG_05553, PFK1, CTRG_04637, CEK1, CCN1, PTK2, THR1, KIN3, DBF4, PHO85, CTRG_00724, PBS2, THI6, CTRG_06062, MSS4, CLG1, CTRG_03167, CTRG_01702, TPT1, CTRG_01819,
CTRG_03316, CTRG_01589, CTRG_04253, VPS15, CBK1, CTRG_01587, CTRG_04174, STE11, CTRG_04016, CTRG_03523, HRR25, MOB2, CHK1, MKK2, TEL1, SNF1, HSL1, DUN1, CTRG_03439, CTRG_04092, LIG1, MPS1, MET14, KNS1, CTRG_01283,
CTRG_02913, CTRG_00903, CKA2, CRK1, CTRG_02862, CTRG_02355, CTRG_04213, CDC19, AKL1, CTRG_02916, BCK1, IPK1, CTRG_03949, CLN3, KIN2, SSN3, CEK2, TPK1, RIO2, CTRG_04564, HRK1, TPK2, CTRG_01834, HST7, CTRG_01908,
CTRG_00048, BUB1, YAK1, CTRG_01951, CSK1, NIK1, BUD16, IPK2, PAN3, CTRG_05043, CDC7, GIN4, DAK2, GCN2, CTRG_04080, SLN1

Identifier: GO:0016773
Parent terms: is a transferase activity, transferring phosphorus-containing groups
Child terms with annotated genes: tRNA 2'-phosphotransferase activity (1); NAD+ kinase activity (2); adenylylsulfate kinase activity (1); dephospho-CoA kinase activity (1); ATP-dependent diacylglycerol kinase activity (2); galactokinase activity (1); glycerol kinase activity (1); glycerone kinase activity (1); hexokinase activity (3); homoserine kinase activity (1); hydroxyethylthiazole kinase activity (1); mevalonate kinase activity (1); pantothenate kinase activity (1); protein kinase activity (117); pyruvate kinase activity (1); ribokinase activity (1); shikimate kinase activity (2); phosphofructokinase activity (5); pyridoxal kinase activity (2); riboflavin kinase activity (1); nucleoside kinase activity (4); ribosylnicotinamide kinase activity (1); polynucleotide 5'-hydroxyl-kinase activity (1); inositol trisphosphate kinase activity (2); phosphatidylinositol kinase activity (4); inositol pentakisphosphate kinase activity (1)
